Relations of Homo sapiens TRUB2 in curated interaction databases, through Pathway Commons

TRUB2 interacts with ABCB7 (BioGRID) [PMID 32877691]; ABT1 (BioGRID) [PMID 33961781]; ACAD8 (BioGRID) [PMID 26186194]; ACAD9 (BioGRID) [PMID 32877691]; ACADM (BioGRID) [PMID 32877691]; ACAT1 (BioGRID) [PMID 32877691]; ACOT1 (BioGRID) [PMID 32877691]; ACOT2 (BioGRID) [PMID 32877691]; AFG3L2 (BioGRID) [PMID 32877691]; AK4 (BioGRID) [PMID 32877691]; ALAS1 (BioGRID) [PMID 32877691]; ALDH2 (BioGRID) [PMID 32877691]; ALDH4A1 (BioGRID) [PMID 32877691]; ANGEL2 (BioGRID) [PMID 32877691]; APOBEC3D (BioGRID) [PMID 33961781]; ATAD3A (IntAct) [PMID 22453275]; ATP5F1B (BioGRID) [PMID 32877691]; ATP5F1D (BioGRID) [PMID 32877691]; ATP5F1E (BioGRID) [PMID 32877691]; ATP5MF-PTCD1 (BioGRID) [PMID 32877691]; ATP5MG (BioGRID) [PMID 32877691]; ATP5PB (BioGRID) [PMID 32877691]; ATP5PD (BioGRID) [PMID 32877691]; ATP5PF (BioGRID) [PMID 32877691]; ATP5PO (BioGRID) [PMID 32877691].
TRUB2 interacts with ATPAF1 (BioGRID) [PMID 32877691]; AUH (BioGRID) [PMID 32877691]; BCS1L (BioGRID) [PMID 32877691]; BOLA1 (BioGRID) [PMID 27499296]; CARS2 (BioGRID) [PMID 32877691]; CBX6 (BioGRID) [PMID 33961781]; CDK5RAP1 (BioGRID) [PMID 32877691]; CDX1 (IntAct/BioGRID) [PMID 28514442, 33961781]; CLPB (BioGRID) [PMID 27499296]; CLPX (BioGRID) [PMID 27499296, 32877691]; COQ5 (BioGRID) [PMID 32877691]; COX4I1 (BioGRID) [PMID 32877691]; COX5A (BioGRID) [PMID 32877691]; CS (BioGRID) [PMID 32877691]; CUL7 (BioGRID) [PMID 31343991]; CYCS (BioGRID) [PMID 27499296]; DAP3 (BioGRID) [PMID 32877691]; DBT (BioGRID) [PMID 32877691]; DCAF10 (IntAct/BioGRID) [PMID 26186194, 28514442, 33961781]; DDX28 (IntAct/BioGRID) [PMID 28514442, 32877691, 33961781]; DDX39A (BioGRID) [PMID 32393512]; DHTKD1 (BioGRID) [PMID 32877691]; DHX30 (BioGRID) [PMID 32877691]; DLAT (BioGRID) [PMID 32877691]; DLST (BioGRID) [PMID 32877691].
TRUB2 interacts with DNAJA3 (BioGRID) [PMID 32877691]; DUSP1 (IntAct/BioGRID) [PMID 31980649]; EARS2 (BioGRID) [PMID 32877691]; ECH1 (BioGRID) [PMID 27499296]; ECHS1 (BioGRID) [PMID 32877691]; ECSIT (BioGRID) [PMID 32877691]; EIF2AK2 (BioGRID) [PMID 32877691]; ELAC2 (BioGRID) [PMID 32877691]; ERAL1 (BioGRID) [PMID 32877691]; ETFA (BioGRID) [PMID 32877691]; ETFB (BioGRID) [PMID 32877691]; FAHD1 (BioGRID) [PMID 33961781]; FAM120A (BioGRID) [PMID 33961781]; FASTKD1 (BioGRID) [PMID 32877691]; FASTKD2 (IntAct/BioGRID) [PMID 27667664, 28514442, 32877691, 33961781]; FASTKD5 (BioGRID) [PMID 32877691]; FBXW11 (IntAct/BioGRID) [PMID 28514442, 33961781]; FECH (BioGRID) [PMID 32877691]; FLAD1 (BioGRID) [PMID 32877691]; FOXA1 (BioGRID) [PMID 30572598]; FTH1 (BioGRID) [PMID 27499296]; FYCO1 (IntAct/BioGRID) [PMID 26186194, 28514442, 33961781]; GADD45GIP1 (BioGRID) [PMID 32877691]; GATB (BioGRID) [PMID 32877691]; GCDH (BioGRID) [PMID 32877691].
TRUB2 interacts with GFM1 (BioGRID) [PMID 32877691]; GLMP (IntAct/BioGRID) [PMID 28514442, 33961781]; GLS (BioGRID) [PMID 32877691]; GLUD1 (BioGRID) [PMID 32877691]; GPR45 (BioGRID) [PMID 33961781]; GRB2 (IntAct/BioGRID) [PMID 31980649]; GRSF1 (BioGRID) [PMID 32877691]; GTPBP10 (BioGRID) [PMID 32877691]; GTPBP3 (BioGRID) [PMID 32877691]; GTPBP6 (BioGRID) [PMID 32877691]; GUF1 (BioGRID) [PMID 32877691]; H1-1 (IntAct/BioGRID) [PMID 26186194, 28514442]; H1-4 (BioGRID) [PMID 32877691]; HADH (BioGRID) [PMID 32877691]; HADHA (BioGRID) [PMID 32877691]; HARS2 (BioGRID) [PMID 32877691]; HINT2 (BioGRID) [PMID 32877691]; HNF4A (BIND) [PMID 14988562]; HNRNPA1 (IntAct/BioGRID) [PMID 26186194, 28514442, 33961781]; HNRNPA2B1 (BioGRID) [PMID 32877691]; HNRNPA3 (BioGRID) [PMID 32877691]; HNRNPAB (BioGRID) [PMID 32877691]; HNRNPDL (BioGRID) [PMID 32877691]; HNRNPK (BioGRID) [PMID 32877691]; HNRNPL (BioGRID) [PMID 32877691].
TRUB2 interacts with HNRNPR (BioGRID) [PMID 32877691]; HNRNPU (IntAct/BioGRID) [PMID 26496610, 33961781]; HNRNPUL1 (BioGRID) [PMID 32877691]; HNRNPUL2 (BioGRID) [PMID 33961781]; HSD17B10 (BioGRID) [PMID 32877691]; HSDL2 (BioGRID) [PMID 32877691]; HSPD1 (IntAct/BioGRID) [PMID 28514442, 32877691, 33961781]; HSPE1 (BioGRID) [PMID 32877691]; IARS2 (BioGRID) [PMID 32877691]; IBA57 (BioGRID) [PMID 32877691]; IGF2BP2 (BioGRID) [PMID 32877691]; IGF2BP3 (BioGRID) [PMID 33961781]; ILF2 (BioGRID) [PMID 33961781]; ILF3 (BioGRID) [PMID 32877691]; IVD (BioGRID) [PMID 32877691]; KGD4 (BioGRID) [PMID 32877691]; LAMP2 (IntAct/BioGRID) [PMID 28514442, 33961781]; LARS2 (BioGRID) [PMID 32877691]; LETM1 (BioGRID) [PMID 32877691]; LIN28A (BioGRID) [PMID 33961781]; LIN28B (BioGRID) [PMID 24778252, 33961781]; LONP1 (BioGRID) [PMID 32877691]; LRPPRC (BioGRID) [PMID 32877691]; LYRM4 (BioGRID) [PMID 32877691]; MALSU1 (BioGRID) [PMID 33961781].
TRUB2 interacts with MAP7 (BioGRID) [PMID 33961781]; MARS2 (BioGRID) [PMID 33961781]; MCAT (BioGRID) [PMID 33961781]; MDH2 (BioGRID) [PMID 32877691]; ME2 (BioGRID) [PMID 32877691]; METTL15 (BioGRID) [PMID 32877691]; METTL17 (BioGRID) [PMID 32877691]; MICB (BioGRID) [PMID 33961781]; MMAB (BioGRID) [PMID 32877691]; MRM3 (BioGRID) [PMID 32877691]; MRPL1 (BioGRID) [PMID 32877691]; MRPL10 (BioGRID) [PMID 32877691]; MRPL11 (BioGRID) [PMID 32877691]; MRPL12 (BioGRID) [PMID 32877691]; MRPL13 (BioGRID) [PMID 32877691, 33961781]; MRPL14 (BioGRID) [PMID 32877691]; MRPL15 (BioGRID) [PMID 32877691]; MRPL16 (BioGRID) [PMID 32877691]; MRPL17 (BioGRID) [PMID 32877691]; MRPL18 (BioGRID) [PMID 32877691]; MRPL19 (BioGRID) [PMID 32877691]; MRPL2 (BioGRID) [PMID 32877691, 33961781]; MRPL20 (BioGRID) [PMID 32877691]; MRPL21 (BioGRID) [PMID 32877691]; MRPL22 (BioGRID) [PMID 32877691].
TRUB2 interacts with MRPL23 (BioGRID) [PMID 32877691]; MRPL24 (BioGRID) [PMID 32877691]; MRPL27 (BioGRID) [PMID 32877691]; MRPL28 (BioGRID) [PMID 32877691]; MRPL3 (BioGRID) [PMID 32877691]; MRPL30 (BioGRID) [PMID 32877691, 33961781]; MRPL32 (BioGRID) [PMID 32877691]; MRPL35 (BioGRID) [PMID 32877691]; MRPL37 (BioGRID) [PMID 32877691]; MRPL38 (BioGRID) [PMID 32877691]; MRPL39 (IntAct/BioGRID) [PMID 26186194, 28514442, 32877691, 33961781]; MRPL4 (IntAct/BioGRID) [PMID 26186194, 28514442, 32877691, 33961781]; MRPL40 (BioGRID) [PMID 32877691]; MRPL41 (BioGRID) [PMID 32877691]; MRPL42 (BioGRID) [PMID 32877691]; MRPL43 (BioGRID) [PMID 32877691]; MRPL44 (BioGRID) [PMID 32877691]; MRPL45 (BioGRID) [PMID 32877691]; MRPL46 (BioGRID) [PMID 32877691]; MRPL47 (BioGRID) [PMID 32877691]; MRPL48 (BioGRID) [PMID 32877691]; MRPL49 (BioGRID) [PMID 32877691]; MRPL50 (IntAct/BioGRID) [PMID 26496610, 28514442, 32877691, 33961781]; MRPL51 (BioGRID) [PMID 32877691, 33961781]; MRPL52 (BioGRID) [PMID 32877691].
TRUB2 interacts with MRPL53 (BioGRID) [PMID 32877691]; MRPL55 (BioGRID) [PMID 32877691]; MRPL57 (BioGRID) [PMID 32877691]; MRPL58 (IntAct/BioGRID) [PMID 20186120, 32877691]; MRPL9 (BioGRID) [PMID 32877691]; MRPS10 (BioGRID) [PMID 32877691]; MRPS11 (BioGRID) [PMID 32877691]; MRPS12 (BioGRID) [PMID 32877691]; MRPS14 (BioGRID) [PMID 32877691]; MRPS16 (BioGRID) [PMID 32877691]; MRPS17 (BioGRID) [PMID 32877691, 33961781]; MRPS18A (BioGRID) [PMID 32877691, 33961781]; MRPS18B (BioGRID) [PMID 32877691, 33961781]; MRPS18C (BioGRID) [PMID 32877691]; MRPS2 (BioGRID) [PMID 32877691]; MRPS21 (BioGRID) [PMID 32877691]; MRPS22 (BioGRID) [PMID 32877691]; MRPS23 (BioGRID) [PMID 32877691]; MRPS24 (BioGRID) [PMID 32877691]; MRPS25 (BioGRID) [PMID 32877691]; MRPS26 (BioGRID) [PMID 32877691]; MRPS27 (BioGRID) [PMID 32877691]; MRPS28 (BioGRID) [PMID 32877691]; MRPS30 (BioGRID) [PMID 26186194, 32877691]; MRPS31 (BioGRID) [PMID 32877691].
TRUB2 interacts with MRPS33 (BioGRID) [PMID 32877691]; MRPS34 (BioGRID) [PMID 32877691]; MRPS35 (BioGRID) [PMID 27499296, 32877691]; MRPS5 (BioGRID) [PMID 32877691]; MRPS6 (BioGRID) [PMID 32877691]; MRPS7 (BioGRID) [PMID 32877691]; MRPS9 (BioGRID) [PMID 32877691]; MRRF (BioGRID) [PMID 32877691]; MSI1 (BioGRID) [PMID 33961781]; MT-CO2 (BioGRID) [PMID 32877691]; MTERF3 (BioGRID) [PMID 27499296, 32877691, 33961781]; MTIF2 (BioGRID) [PMID 32877691]; MTIF3 (BioGRID) [PMID 32877691]; MTNAP1 (BioGRID) [PMID 32877691]; MTO1 (BioGRID) [PMID 32877691]; MTPAP (BioGRID) [PMID 32877691]; MTRES1 (BioGRID) [PMID 32877691]; MTRF1 (BioGRID) [PMID 32877691]; MTRFR (BioGRID) [PMID 32877691]; MYCN (BioGRID) [PMID 35013218]; NARS2 (BioGRID) [PMID 32877691]; NDUFA12 (BioGRID) [PMID 32877691]; NDUFA2 (BioGRID) [PMID 32877691]; NDUFA5 (BioGRID) [PMID 32877691]; NDUFA6 (BioGRID) [PMID 32877691].
TRUB2 interacts with NDUFA7 (BioGRID) [PMID 32877691]; NDUFA9 (BioGRID) [PMID 32877691]; NDUFAF1 (BioGRID) [PMID 32877691]; NDUFAF2 (BioGRID) [PMID 32877691]; NDUFAF3 (BioGRID) [PMID 32877691]; NDUFAF4 (BioGRID) [PMID 32877691]; NDUFAF5 (BioGRID) [PMID 32877691]; NDUFAF8 (BioGRID) [PMID 27499296]; NDUFS1 (BioGRID) [PMID 32877691]; NDUFS2 (BioGRID) [PMID 32877691]; NDUFS3 (BioGRID) [PMID 32877691]; NDUFS4 (BioGRID) [PMID 32877691]; NDUFS6 (BioGRID) [PMID 32877691]; NDUFS7 (BioGRID) [PMID 32877691]; NDUFS8 (BioGRID) [PMID 32877691]; NDUFV1 (BioGRID) [PMID 32877691]; NDUFV2 (BioGRID) [PMID 32877691]; NDUFV3 (BioGRID) [PMID 32877691]; NEIL1 (BioGRID) [PMID 33961781]; NFS1 (BioGRID) [PMID 32877691]; NGRN (BioGRID) [PMID 27667664, 32877691, 33961781]; NIPSNAP1 (BioGRID) [PMID 32877691]; NME4 (BioGRID) [PMID 32877691]; NME6 (BioGRID) [PMID 27499296]; NNT (BioGRID) [PMID 32877691].
TRUB2 interacts with NOA1 (BioGRID) [PMID 32877691]; NRDC (BioGRID) [PMID 27499296]; NT5DC2 (BioGRID) [PMID 32877691]; NUBPL (BioGRID) [PMID 32877691]; NUDT19 (BioGRID) [PMID 32877691]; NUP42 (BioGRID) [PMID 33961781]; OGDH (BioGRID) [PMID 32877691]; OLFM4 (BioGRID) [PMID 26186194]; ONECUT1 (BIND) [PMID 14988562]; OXA1L (BioGRID) [PMID 32877691]; PABPC5 (BioGRID) [PMID 33961781]; PAGR1 (IntAct) [PMID 27184079]; PAIP1 (BioGRID) [PMID 33961781]; PAM16 (BioGRID) [PMID 32877691]; PCBP1 (BioGRID) [PMID 27684187]; PDHA1 (BioGRID) [PMID 32877691]; PDHB (BioGRID) [PMID 32877691]; PDHX (BioGRID) [PMID 32877691]; PDK1 (BioGRID) [PMID 32877691]; PDK3 (BioGRID) [PMID 32877691]; PDPR (BioGRID) [PMID 32877691]; PHB1 (BioGRID) [PMID 32877691]; PHB2 (BioGRID) [PMID 32877691]; PITRM1 (BioGRID) [PMID 27499296]; PMPCA (BioGRID) [PMID 32877691].
TRUB2 interacts with PMPCB (BioGRID) [PMID 27499296]; PNPLA8 (BioGRID) [PMID 32877691]; PNPT1 (BioGRID) [PMID 32877691]; POLDIP2 (BioGRID) [PMID 27499296, 32877691]; POLG (BioGRID) [PMID 32877691]; POLRMT (BioGRID) [PMID 32877691]; PPIF (BioGRID) [PMID 32877691]; PREPL (BioGRID) [PMID 32877691]; PRORP (BioGRID) [PMID 32877691]; PRR3 (BioGRID) [PMID 33961781]; PTCD1 (BioGRID) [PMID 33961781]; PTCD3 (BioGRID) [PMID 32877691]; PYCR1 (BioGRID) [PMID 32877691]; PYCR2 (BioGRID) [PMID 32877691]; QRSL1 (BioGRID) [PMID 32877691]; RAF1 (BioGRID) [PMID 36244648]; RBM42 (IntAct/BioGRID) [PMID 28514442]; RBM47 (BioGRID) [PMID 33961781]; RBMS2 (BioGRID) [PMID 33961781]; RBMS3 (BioGRID) [PMID 33961781]; RBMX (IntAct/BioGRID) [PMID 26186194, 28514442, 32877691, 33961781]; RCC1L (BioGRID) [PMID 27499296, 27667664, 32877691, 33961781]; RHOG (BioGRID) [PMID 31871319]; RNF7 (BioGRID) [PMID 33961781]; RPL31 (BioGRID) [PMID 33961781].
TRUB2 interacts with RPS19 (BioGRID) [PMID 33961781]; RPS2 (BioGRID) [PMID 33961781]; RPUSD3 (BioGRID) [PMID 32877691]; RPUSD4 (BioGRID) [PMID 32877691, 33961781]; RTN4IP1 (BioGRID) [PMID 32877691]; SDHAF3 (BioGRID) [PMID 32877691]; SDHB (BioGRID) [PMID 32877691]; SHMT2 (BioGRID) [PMID 32877691]; SLC30A9 (BioGRID) [PMID 32877691]; SLIRP (BioGRID) [PMID 32877691]; SNRNP70 (BioGRID) [PMID 29802200]; SPATA20 (BioGRID) [PMID 27499296]; SRSF10 (BioGRID) [PMID 32877691]; SRSF3 (BioGRID) [PMID 32877691, 33961781]; SRSF6 (BioGRID) [PMID 33961781]; SRSF7 (BioGRID) [PMID 33961781]; SRSF9 (BioGRID) [PMID 32877691]; SSBP1 (BioGRID) [PMID 32877691]; STOML2 (BioGRID) [PMID 32877691]; SUCLA2 (BioGRID) [PMID 32877691]; SUPV3L1 (BioGRID) [PMID 32877691]; TACO1 (BioGRID) [PMID 32877691]; TBRG4 (BioGRID) [PMID 32877691]; TFAM (BioGRID) [PMID 32877691]; THEM4 (BioGRID) [PMID 32877691].
TRUB2 interacts with TIMM44 (BioGRID) [PMID 32877691]; TIMM50 (BioGRID) [PMID 27499296]; TPM3 (IntAct) [PMID 27184079]; TRA2A (IntAct/BioGRID) [PMID 26186194, 28514442, 33961781]; TRA2B (BioGRID) [PMID 32877691]; TRIM67 (BioGRID) [PMID 36215168]; TRMT10C (BioGRID) [PMID 32877691]; TRMT61B (BioGRID) [PMID 32877691]; TSFM (BioGRID) [PMID 32877691]; TWNK (BioGRID) [PMID 32877691]; UQCC1 (BioGRID) [PMID 27499296, 32877691]; UQCC2 (BioGRID) [PMID 27499296]; UQCRFS1 (BioGRID) [PMID 33961781]; UTP23 (BioGRID) [PMID 33961781]; VARS2 (BioGRID) [PMID 32877691]; VWA8 (BioGRID) [PMID 32877691]; YARS2 (IntAct/BioGRID) [PMID 26186194, 28514442, 32877691, 33961781]; YBX1 (BioGRID) [PMID 33961781]; YBX2 (BioGRID) [PMID 33961781]; ZC3H3 (IntAct/BioGRID) [PMID 26186194, 28514442, 33961781]; ZC3HAV1 (BioGRID) [PMID 33961781]; ZNF324B (IntAct/BioGRID) [PMID 28514442, 33961781]; ZNF346 (BioGRID) [PMID 33961781]; ZRANB1 (BioGRID) [PMID 35944360].